Organism: Mus musculus
Source: TargetScan Mouse
Method: predicted from conserved seed matches in 3' UTRs; 8mer sites are usually the strongest, then 7mer-m8 and 7mer-A1

Predicted targets whose best site is 7mer-1a (94):
Galntl6, Hnf1b, Wasf3, G3bp2, Picalm, Usp38, Ppm1f, Arid1a, Gpm6b, Rap1b, Ppargc1a, Foxg1, Trps1, Gmfb, Abcc1, Pax3, Coro1c, Tmed9, Eloc, Polr2m, Eif3j1, Ccdc85a, Lin54, Septin6, Kpna4,
Tmem126a, Chsy1, Dek, Myzap, Plekhm1, Aff3, Arfrp1, Hipk3, Agfg1, Cnot4, Tbp, Srgap1, Ybx3, Zic1, Rab37, Snx27, Castor2, Pcdh17, Lrrc57, Scn2a, 9530068E07Rik, Prpf38b, Eif4e3, Elavl2, Hmbox1,
Ppp1r8, Dkk1, Pcdh8, Zfhx2, Eif3j2, Zswim6, Mgat4a, Prox1, Fzd7, Sinhcaf, Kmt5b, Gnaq, Qki, Tmem68, Hspa9, Nek7, Ago2, Atp6v1d, Med13, Sh3bp4, Mtf2, Ap3m1, Purb, Anln, Vangl1,
Macf1, Arid2, Tcf12, Plcd4, Zfand5, Enah, Usp15, Eif5b, Lrrtm3, Golim4, Rhot1, Nlgn1, Arhgef4, Ppp1cb, Sh3pxd2a, Rad23b, Esrrg, Rhof, Lmo7

Predicted targets whose best site is 7mer-m8 (159):
A130010J15Rik, Abcc3, Abcg4, Abhd17b, Ackr3, Acot12, Acot13, Acp1, Acvr2a, Adgrb3, Aebp2, Amd1, Ankrd13c, Ark2n, Asap2, Atg2b, Atp6v1a, Atrn, B3gat2, Bod1l, Bpgm, Brd10, Ccne1, Ccnt2, Cdk5r1,
Cers6, Chn2, Clpx, Csrp2, Dlgap2, Dmxl1, Dync1li2, Ehmt1, Eif4a2, Entr1, Epha7, Esr1, Etfrf1, Etv1, Etv6, Faf2, Fbxo11, Fga, Fgf16, Fli1, Fn1, Foxo4, Fsd1l, Fyttd1, Gabrg3,
Gatad2b, Gm10735, Grik2, Herpud1, Hivep3, Hnrnpa1, Hnrnpa2b1, Hnrnpa3, Hnrnpul1, Homer1, Hs3st5, Htr4, Iars1, Iffo2, Ipo5, Kcnh5, Kctd16, Kctd5, Kdm2b, Kdm7a, Kif2a, Klhl10, Klhl29, Kras, Lhx1,
Luc7l3, Lypla1, Maf, Mamdc2, Mapk1, Mast4, Mid2, Mrgprf, Mxi1, Myef2, Myo1d, Naa15, Ndufb2, Neurod1, Nfia, Nmd3, Nova1, Npas3, Nr4a2, Onecut2, Otud1, Pcgf3, Pcna, Pds5b, Pgap4,
Phactr1, Phospho1, Pkp4, Plxna4, Polg, Ppm1e, Prlr, Prr14l, Psmf1, Qser1, Rab3gap1, Rabgap1l, Ralgps1, Rap2c, Rapgef6, Rbm12b1, Rbm12b2, Rbm15, Rbm39, Rest, Rimkla, Rims2, Rin2, Rspo3, Sap30l,
Satb1, Scaf8, Six3, Slc30a5, Slc39a10, Slc6a1, Slitrk3, Sox11, Srsf1, Stag2, Strbp, Stt3a, Sugt1, Suz12, Tacc1, Tacc2, Taf1d, Tbc1d15, Tcf7l2, Tmc6, Tmsb4x, Tmub2, Tyw5, Ube2e3, Usp37,
Wdr20, Wee1, Wnt3, Yaf2, Ywhag, Zbtb21, Zc3h15, Zc3h4, Zcchc2

Predicted targets whose best site is 8mer (126):
B230219D22Rik Rassf9 Shcbp1 Pole Hycc1 Acer3 Lin9 Mosmo Nab1 Atp1b1 Ncoa4 Slc1a2 Klf12 Arfip1 Dcp2 Rlim Pard3b Chst11 Pter Eln Ptpn4 Hhip Rbfox1 Stau2 Tm9sf3
Ezh2 Reps2 Gmps Dock3 Ppp1r1c Trip4 Slc38a2 Anxa5 Usp27x Ywhaz Cadps2 Fbxw11 Ctdspl2 Rabl3 Nap1l2 Dars1 Fbn2 Thoc2 Pou3f3 Cald1 Spon1 Esco1 Fign Tiam2 Atp11c
Senp7 Camk2a Rtf1 Smurf2 Spopl Hacd4 Sel1l Vsnl1 Rbsn Gpm6a Dnaja1 Taf10 Zfp879 Gdi2 Pgrmc2 Tie1 Bag3 Ubl3 Rc3h2 Tnpo1 Chl1 Slc4a4 Gda Runx2 Mrc2
Sirt1 Pakap Tmem229a Rap1gds1 Mtpn Cul5 Cfap276 Zranb1 Mier3 Tlr4 Asap1 Nipbl Zfp711 Msn Zbtb20 Fem1c Wdr48 Col8a1 Dach1 Vat1l Rad51d Scml4 Usp6nl Tmtc4 Crls1
Dnajc5 Ttc19 Appbp2 Senp5 Supt20 Pigm Carnmt1 Ppm1d Acaa1a Kctd9 Dyrk1a Morf4l2 Sema3a Mrpl39 Aph1b Bach2 Slc9a6 Ythdc1 Slc45a2 Fgf10 Wapl Dock4 Tmem135 Cdc5l Cdyl2
Fndc3b

microRNA family: miR-217-5p
